regulation of circadian sleep/wake cycle, sleep
Gallus gallus, Gene Ontology annotations

Any process that modulates the frequency, rate or extent of sleep; a readily reversible state of reduced awareness and metabolic activity that occurs periodically in many animals.

Identifier: GO:0045187
Synonyms: regulation of sleep
Parent terms: is a regulation of circadian sleep/wake cycle
Regulates: regulates circadian sleep/wake cycle, sleep
Child terms with annotated genes: regulation of circadian sleep/wake cycle, REM sleep (1); negative regulation of circadian sleep/wake cycle, sleep (1); regulation of circadian sleep/wake cycle, non-REM sleep (1); positive regulation of circadian sleep/wake cycle, sleep (1)
Aspect: biological process
Evidence codes: IBA biological aspect of ancestor; IEA electronic annotation

Genes annotated directly (4):
- ADA (adenosine deaminase): involved in, IBA
- ADRB1 (adrenoceptor beta 1): involved in, IEA
- FXR1 (FMR1 autosomal homolog 1): involved in, IEA
- PER3 (period circadian clock 3): involved in, IEA

Further genes annotated to more specific terms (1):
GHRL
